Phenotype: pore forming toxin resistant
Species: Caenorhabditis elegans
Database: WormBase phenotype annotations
Description: Animals fail to respond to the concentration of pore forming toxins that elicits a response in control animals. Alternatively, animals require increased concentration or longer exposure to this compound to elicit the response compared to control animals.
Identifier: WBPhenotype:0002060
Parent terms: is a drug resistant; is a pore forming toxin response variant

Genes whose perturbation gives this phenotype (8):
- bre-4 (Beta-1,4-N-acetylgalactosaminyltransferase bre-4): (allele) WBPaper00004264
- bre-1 (GDP-mannose 4,6 dehydratase 1): (allele) WBPaper00004264
- rhy-1 (Regulator of hypoxia-inducible factor 1): (allele) WBPaper00035580
- vhl-1 (von Hippel-Lindau tumor suppressor homolog): (allele) WBPaper00035580
- bre-2 (Beta-1,3-galactosyltransferase bre-2;Hexosyltransferase): (allele) WBPaper00004264
- egl-9 (Hypoxia-inducible factor prolyl hydroxylase): (allele) WBPaper00035580; (RNAi) WBPaper00035580
- bre-3 (Beta-1,4-mannosyltransferase bre-3): (allele) WBPaper00004264
- bre-5 (Beta-1,3-galactosyltransferase bre-5;Hexosyltransferase): (allele) WBPaper00004264
